DNA-templated DNA replication maintenance of fidelity
Homo sapiens, Harmonizome dataset GO Biological Process Annotations 2025

Link: http://amigo.geneontology.org/amigo/term/GO:0045005
Set type: biological process
Association: gene-biological process associations from curated gene annotations
Measurement: association by literature curation

Genes (45):
ETAA1 CENPS-CORT CDK9 CAMSAP3 RFWD3 OOEP FAM111A FBH1 DDX11 POLD1 POLGARF MUS81 WRN CENPX RTEL1 POLK SLFN11 SMARCAL1 POLE EME1 ASF1A NUCKS1 MCM8 EME2 SETMAR
ZRANB3 BOD1L1 DONSON PRIMPOL TIPIN MCM9 PCNA ATRX RAD51 RECQL MMS22L BLM FANCM TONSL KHDC3L TIMELESS GEN1 EXD2 TRAIP SERPINA2
